Organism: Homo sapiens
Source: Enrichr library Cancer Cell Line Encyclopedia
Set type: genes highly expressed in a cancer cell line relative to other lines
Resource: https://portals.broadinstitute.org/ccle/home

Genes (93):
AACSP1, AADACL2, ADARB2, ADGRD1, AKAP10, ALDH3A1, ALKBH5, ANXA10, API5, ATPAF2, BRDT, BRINP3, CDH10, CDH9, CDIN1, CLEC2L, CNTN1, COMMD9, CYP26A1, DHRS7B, DHRSX, DIRAS3, DRC3, DRG2, DSC3,
DSG1, DSG3, EPHA3, EPHA5, FOXRED1, FSTL5, GABRG1, GID4, GLIS3-AS1, HOXB1, IRX4, KCNH3, KCNH4, KRT14, KRT5, KRT6A, KRT6B, KRT9, LCE3D, LHX9, LINC02878, LOC100128840, LOC100129794, LOC100144602, LOC100506272,
LOC100507033, LOC100507263, LOC100507652, LOC285423, LOC285740, LOC440704, LOC723809, LOC728052, LOC729121, MAGEA11, MAGEB2, MAP2K3, NRG1, NTS, PABPC4L, PCDH10, PDHX, PIK3C2G, RAG1, RP1-177G6.2, SLC22A8, SLC47A1, SLC47A2, SLC52A1, SLC7A8,
SLITRK3, SPINK13, SPINK5, SPINK6, SPINK7, SPRR1A, SPRR1B, SPRR2G, TBX1, TECRL, TMEM11, TP73, TRAF6, TRIM7, UQCC4, USP22, XRCC4, ZFY

Set: HARA LUNG
